Structure: femur (part 2 of 2)
Species: Mus musculus
Database: Alliance of Genome Resources curated wild-type expression
Identifier: EMAPA:19143
Parent terms: is a hindlimb long bone; is a upper leg bone; part of upper leg
Child terms with annotated genes: femur diaphysis (6); femur epiphysis (12); femur metaphysis (5); head of femur (6)
Aspect: anatomical structure

Genes expressed here, continued:
- Tgfbi: (TS24, RNA in situ) PMID:22972626; (TS23, RNA in situ) PMID:21267068
- Cd44: (TS28, RT-PCR); (TS23, RNA in situ) PMID:21267068
- Trnp1 (TMF1-regulated nuclear protein 1): (TS23, RNA in situ) PMID:21267068
- Reg4 (regenerating islet-derived family, member 4): (TS23, RNA in situ) PMID:21267068
- Ptn: (TS28, RT-PCR)
- Lrrc8a: (TS24, immunohistochemistry) PMID:34968783; (TS26, immunohistochemistry) PMID:34968783
- Pkia (protein kinase inhibitor, alpha): (TS28, RT-PCR)
- Tmem119: (TS26, immunohistochemistry) PMID:20025746; (TS23, RNA in situ) PMID:21267068; 1 more
- Hpse: (TS23, RNA in situ) PMID:21267068
- Hoxa13: (TS28, RT-PCR)
- Klf4 (Kruppel-like transcription factor 4 (gut)): (TS28, immunohistochemistry) PMID:28856432; (TS23, RNA in situ) PMID:21267068
- Ptpn18: (TS28, RT-PCR)
- Ccndbp1: (TS28, RT-PCR)
- Apc: (TS28, RT-PCR)
- Sh3glb2: (TS23, RNA in situ) PMID:21267068
- Prdx3: (TS28, RT-PCR)
- Esr1: (TS28, RT-PCR); (TS23, immunohistochemistry) PMID:18513276; 4 more
- Notch4: (TS28, RT-PCR)
- Tcp11l2: (TS23, RNA in situ) PMID:21267068
- Dlx5: (TS24, RNA in situ) PMID:12895028; (TS26, knock-in reporter) PMID:18669617
- Cd40lg: (TS23, RNA in situ) PMID:21267068
- Zc3h7a: (TS23, RNA in situ) PMID:21267068
- Tent5a: (TS28, RT-PCR) PMID:26803617
- Phospho1: (TS28, RT-PCR) PMID:31202927; (TS23, RNA in situ) PMID:21267068; 1 more
- Matn1: (TS23, RNA in situ) PMID:21267068
- Magi1: (TS23, RNA in situ) PMID:21267068
- Pkib (protein kinase inhibitor beta, cAMP dependent, testis specific): (TS28, RT-PCR)
- Apoe: (TS28, RT-PCR)
- Slc7a5: (TS26, RT-PCR) PMID:19133747; (TS28, RT-PCR) PMID:19133747; 1 more
- Nfatc1: (TS24, RT-PCR) PMID:31360740; (TS28, RT-PCR) PMID:31360740
- Cd14: (TS28, RT-PCR)
- Ptgs2: (TS25, RT-PCR) PMID:29174564; (TS26, western) PMID:29174564
- Zfp36: (TS28, RT-PCR)
- Ache: (TS28, RT-PCR)
- Casp2: (TS28, RT-PCR)
- Mir434: (TS23, RNA in situ) PMID:21267068
- Jund: (TS28, RT-PCR)
- Snip1: (TS28, immunohistochemistry) PMID:11567019
- Myl4: (TS28, RT-PCR)
- Lepr: (TS28, RT-PCR)
- Gata6: (TS23, RNA in situ) PMID:18191120
- Cytl1: (TS23, RNA in situ) PMID:21267068
- Snorc: (TS26, RNA in situ) PMID:21624478; (TS24, RNA in situ) PMID:21624478
- Usp1: (TS28, immunohistochemistry) PMID:21925315; (TS26, western) PMID:21925315
- Igf1r: (TS24, immunohistochemistry) PMID:24108661; (TS28, RT-PCR)
- Hoxc10: (TS28, RT-PCR)
- Jup: (TS28, RT-PCR)
- Itgb1: (TS28, RT-PCR)
- Tcf7 (transcription factor 7, T cell specific): (TS28, RT-PCR) PMID:31202927
- Brca2: (TS28, RT-PCR)
- Gaa: (TS23, RNA in situ) PMID:21267068
- Igh-8: (TS28, RT-PCR)
- Pafah1b2: (TS28, RT-PCR)
- Stx11: (TS23, RNA in situ) PMID:21267068
- Cadm2: (TS23, RNA in situ) PMID:21267068
- Adam12: (TS23, RNA in situ) PMID:21267068; (TS24, RNA in situ) PMID:9622634
- Gpa33: (TS23, RNA in situ) PMID:21267068
- Cadps2: (TS23, RNA in situ) PMID:21267068
- Drd1: (TS28, RT-PCR)
- Pop5: (TS23, RNA in situ) PMID:21267068
- Mef2c: (TS28, RT-PCR) PMID:31202927
- U2af1: (TS23, RNA in situ) PMID:21267068
- Edn2: (TS28, RT-PCR) PMID:31202927
- Cd8b1: (TS28, RT-PCR)
- Adamts9: (TS25, RNA in situ) PMID:15939373
- Prex1 (phosphatidylinositol-3,4,5-trisphosphate-dependent Rac exchange factor 1): (TS23, RNA in situ) PMID:21267068
- Cgref1: (TS23, RNA in situ) PMID:21267068
- Ptger2: (TS28, RT-PCR)
- Jak1: (TS28, RT-PCR)
- Pomt2: (TS23, RNA in situ) PMID:21267068
- Lep: (TS28, RT-PCR)
- Igf2r: (TS28, RT-PCR)
- Ada: (TS28, RT-PCR)
- Hspa5: (TS28, RT-PCR)
- Prdx2: (TS28, RT-PCR)
- Rps29: (TS28, RT-PCR)
- Igh-V7183: (TS28, RT-PCR)
- Creb3l1: (TS23, RNA in situ) PMID:21267068
- Cd38 (CD38 antigen): (TS28, RT-PCR)
- Irx5: (TS23, RNA in situ) PMID:21267068
- Il2rg: (TS28, RT-PCR)
- Vegfa: (TS23, RNA in situ) PMID:7647376; (TS25, RNA in situ) PMID:11472838; 2 more
- Tnfrsf12a: (TS23, RNA in situ) PMID:21267068
- Mvp: (TS23, RNA in situ) PMID:21267068
- Rspry1: (TS26, immunohistochemistry) PMID:26365341
- Ngf: (TS28, RT-PCR)
- Utrn: (TS28, RT-PCR)
- Emp3: (TS23, RNA in situ) PMID:21267068
- Acta1: (TS28, RT-PCR)
- Kcnmb1: (TS23, RNA in situ) PMID:21267068
- Pmp22: (TS24, RNA in situ) PMID:8847735
- Ano5: (TS26, immunohistochemistry) PMID:17418107; (TS28, immunohistochemistry) PMID:17418107
- Coxfa4l2: (TS28, RT-PCR) PMID:31202927
- Sdk2: (TS23, RNA in situ) PMID:21267068
- Sdf4: (TS28, RT-PCR)
- Mgp: (TS26, RT-PCR) PMID:23895994
- Cthrc1 (collagen triple helix repeat containing 1): (TS23, RNA in situ) PMID:21267068; (TS28, immunohistochemistry) PMID:16678498
- Pthlh: (TS28, knock-in reporter) PMID:16355280
- Bak1: (TS28, RT-PCR)
- Vwa2: (TS27, RT-PCR) PMID:14506275
- Ccnd1 (cyclin D1): (TS28, RT-PCR)
- Cldn13: (TS28, northern) PMID:20844758; (TS28, RT-PCR) PMID:20844758
- Abi1: (TS28, RT-PCR)
- Bglap: (TS28, immunohistochemistry) PMID:34968783; (TS25, RT-PCR) PMID:29174564; 9 more
- Plk4 (polo like kinase 4): (TS28, RT-PCR)
- Cd36: (TS23, RNA in situ) PMID:21267068
- Cd53: (TS28, RT-PCR)
- F2 (coagulation factor II): (TS25, immunohistochemistry) PMID:31461896
- Wwp2: (TS23, RNA in situ) PMID:21267068
- Cd8a: (TS28, RT-PCR)
- Myl6: (TS28, RT-PCR)
- Zc3h18: (TS23, RNA in situ) PMID:21267068
- Sem1: (TS28, RT-PCR)
- Calcr: (TS26, RT-PCR) PMID:23895994; (TS28, RT-PCR) PMID:20440000
- Ibsp (integrin binding sialoprotein): (TS28, RNA in situ) PMID:20440000; (TS28, RT-PCR) PMID:18487609; 5 more
- Lyn: (TS28, RT-PCR)
- Fancc: (TS24, RNA in situ) PMID:8789444; (TS27, RNA in situ) PMID:8789444
- Bmp5: (TS23, RNA in situ) PMID:21267068
- Notch1 (notch 1): (TS28, RT-PCR); (TS28, western) PMID:18297083
- Cspg4: (TS23, RNA in situ) PMID:21267068
- Wscd2: (TS23, RNA in situ) PMID:21267068
- Cebpz: (TS23, RNA in situ) PMID:21267068; (TS28, RT-PCR)
- Lamb3: (TS28, RT-PCR)
- Atf3: (TS23, RNA in situ) PMID:21267068; (TS28, RT-PCR)
- Enpp1: (TS26, RT-PCR) PMID:23895994
- Cd70: (TS23, RNA in situ) PMID:21267068
- Nom1: (TS23, RNA in situ) PMID:21267068
- Clmb: (TS23, RNA in situ) PMID:21267068
- Cd40: (TS28, RT-PCR)
- Kdr: (TS28, RT-PCR) PMID:20440000; (TS23, RNA in situ) PMID:7647376
- Csf1: (TS26, northern) PMID:9837769
- Vcam1: (TS24, immunohistochemistry) PMID:16836587; (TS27, immunohistochemistry) PMID:16836587; 1 more
- Kcnf1: (TS28, RT-PCR) PMID:31202927
- Gcsam: (TS28, RT-PCR)
- Hspa1l: (TS28, RT-PCR)
- Lrp4: (TS28, RT-PCR) PMID:19936252; (TS28, western) PMID:19936252
- Adcy4: (TS28, RT-PCR)
- Erbb3: (TS28, RT-PCR)
- Rps4x (ribosomal protein S4, X-linked): (TS28, RT-PCR)
- Pik3c3 (phosphatidylinositol 3-kinase catalytic subunit type 3): (TS23, RNA in situ) PMID:21267068
- Bmp8a: (TS28, RT-PCR)
- Pdc: (TS23, RNA in situ) PMID:21267068
- Cdh13: (TS23, RNA in situ) PMID:21267068
- Fgfrl1: (TS23, RNA in situ) PMID:21267068
- Hoxa10: (TS23, RNA in situ) PMID:21267068; (TS28, RT-PCR)
- Sdc4 (syndecan 4): (TS23, RNA in situ) PMID:21267068
- Ywhah: (TS28, RT-PCR)
- Gad1: (TS28, RT-PCR)
- Mir499: (TS23, RNA in situ) PMID:21267068
- Fam163b: (TS23, RNA in situ) PMID:21267068
- Hs3st3a1: (TS23, RNA in situ) PMID:21267068
- Zcchc3: (TS23, RNA in situ) PMID:21267068
- Gpr65: (TS28, RT-PCR)
- Ephb4: (TS28, RT-PCR)
- Postn: (TS25, western) PMID:18040074
- Frmd8: (TS23, RNA in situ) PMID:21267068
- Riox1 (ribosomal oxygenase 1): (TS26, RNA in situ) PMID:19927124
- Prkar2a: (TS28, RT-PCR)
- Pfkfb3: (TS23, RNA in situ) PMID:21267068
- Slc11a1 (solute carrier family 11 (proton-coupled divalent metal ion transporters), member 1): (TS28, RT-PCR)
- Alas2: (TS28, RT-PCR)
- H2-D1: (TS28, RT-PCR)
- Pon1: (TS28, RT-PCR)
- Ctcf: (TS28, RT-PCR)
- Ca8: (TS28, RT-PCR) PMID:31202927
- Olfml2b: (TS23, RNA in situ) PMID:21267068
- Eps8: (TS24, RNA in situ) PMID:14565974
- Sost (sclerostin): (TS25, RT-PCR) PMID:29174564; (TS28, RT-PCR) PMID:27085457
- Ndrg2: (TS23, RNA in situ) PMID:21267068
- Slc1a1: (TS28, RT-PCR)
- Ccn4: (TS23, RNA in situ) PMID:21267068
- Ank: (TS26, RT-PCR) PMID:23895994; (TS23, RNA in situ) PMID:12056852; 2 more
- Igf1: (TS24, RNA in situ) PMID:24108661; (TS24, RT-PCR) PMID:24108661
- Slc34a1: (TS23, RNA in situ) PMID:21267068
- Sult1c2: (TS23, RNA in situ) PMID:21267068
- Fn1: (TS24, immunohistochemistry) PMID:16836587; (TS28, immunohistochemistry) PMID:16836587; 2 more
- Acsbg1: (TS23, RNA in situ) PMID:21267068
- Magi3: (TS23, RNA in situ) PMID:21267068
- Ocln: (TS28, RT-PCR)
- Gata2: (TS28, knock-in reporter) PMID:16461905
- Marchf2: (TS23, RNA in situ) PMID:21267068
- Egf: (TS28, RT-PCR)
- Syna: (TS24, RT-PCR) PMID:31360740; (TS28, RT-PCR) PMID:31360740
- Dvl3: (TS28, RT-PCR)
- Hars1: (TS28, RT-PCR)
- Wfdc17: (TS28, RT-PCR) PMID:31202927
- Rgs5: (TS24, RT-PCR) PMID:24108661
- Arhgap27: (TS23, RNA in situ) PMID:21267068
- Shc2: (TS23, RNA in situ) PMID:21267068
- Prkcq: (TS28, RT-PCR)
- Col9a1: (TS23, RNA in situ) PMID:21267068
- Lpar1: (TS28, RT-PCR)
- Gcdh: (TS28, RT-PCR)
- Nr4a3: (TS25, RT-PCR) PMID:29174564
- Dicer1: (TS24, immunohistochemistry) PMID:27064596
- Irs1: (TS28, RT-PCR)
- Mir493: (TS23, RNA in situ) PMID:21267068
- Trbv14 (T cell receptor beta, variable 14): (TS28, RT-PCR)
- Gstt2: (TS28, RT-PCR)
- Braf: (TS28, RT-PCR)
- Hoxb9: (TS28, RT-PCR)
- Tmpo: (TS28, RT-PCR)
- Atp6v0a2: (TS23, RNA in situ) PMID:21267068
- Ace: (TS28, RT-PCR)
- Tfb2m: (TS28, RT-PCR)
- Sele: (TS28, RT-PCR)
- Pvalb: (TS28, RT-PCR)
- Pou2af1: (TS28, RT-PCR)
- Cyb561d2: (TS23, RNA in situ) PMID:21267068
- Nans (N-acetylneuraminic acid synthase (sialic acid synthase)): (TS23, RNA in situ) PMID:21267068
- Mapre1: (TS28, RT-PCR)
- Sqstm1: (TS28, RT-PCR)
- Egln3: (TS28, RT-PCR) PMID:31202927
- Penk: (TS28, RT-PCR)
- Pcdhb10: (TS23, RNA in situ) PMID:21267068
- Eef1a1: (TS28, RT-PCR)
- Mitf: (TS28, RT-PCR)
- Adamts12: (TS23, RNA in situ) PMID:21267068
- Enpp3: (TS26, RT-PCR) PMID:23895994
- Mir375: (TS23, RNA in situ) PMID:21267068
- Mettl1: (TS24, immunohistochemistry) PMID:39255038; (TS27, immunohistochemistry) PMID:39255038; 1 more
- Abcg1: (TS28, RT-PCR)
- Ccr5: (TS28, RT-PCR)
- Socs2: (TS24, RT-PCR) PMID:24108661
- Insc: (TS28, RT-PCR) PMID:31202927
- Fzr1: (TS23, RNA in situ) PMID:21267068
- Kcnj2: (TS28, RT-PCR)
- Mmp13: (TS23, RNA in situ) PMID:7768998; (TS24, immunohistochemistry) PMID:36000457; 6 more
- Aoc1l3: (TS23, RNA in situ) PMID:21267068
- Hoxa6 (homeobox A6): (TS28, RT-PCR)
- Sqle (squalene epoxidase): (TS28, RT-PCR)
- Tmem132d: (TS23, RNA in situ) PMID:21267068
- Colec12: (TS23, RNA in situ) PMID:21267068
- F7: (TS28, RT-PCR)
- Grid1: (TS28, RT-PCR)
- Adgrd1: (TS28, RT-PCR) PMID:31202927
- Itga4: (TS28, RT-PCR)
- Timp1: (TS25, RNA in situ) PMID:1480037; (TS25, RNA in situ) PMID:2120112; 2 more
- Slc2a4: (TS28, RT-PCR)
- Ndufv2: (TS23, RNA in situ) PMID:21267068
- Btla: (TS28, RT-PCR) PMID:31202927
- Abl2: (TS23, RNA in situ) PMID:21267068
- Haus4: (TS23, RNA in situ) PMID:21267068
- Mir350: (TS23, RNA in situ) PMID:21267068
- Ilk (integrin linked kinase): (TS28, RT-PCR)
- Mip: (TS28, RT-PCR)
- Rarg: (TS23, RNA in situ) PMID:21267068
- Foxp2: (TS23, RNA in situ) PMID:21267068
- Prkcz: (TS28, RT-PCR)
- Ihh: (TS27, knock-in reporter) PMID:35765931; (TS27, RNA in situ) PMID:18832069; 6 more
- Ltbr: (TS28, RT-PCR)
- Unc5cl: (TS23, RNA in situ) PMID:21267068
- Pon3: (TS28, RT-PCR)
- Dmp1: (TS23, RNA in situ) PMID:21267068; (TS28, RT-PCR) PMID:20440000; 6 more
- Acan: (TS24, RNA in situ) PMID:24108661
- Il17rc: (TS23, RNA in situ) PMID:21267068
- Col1a2: (TS27, immunohistochemistry) PMID:36000457; (TS24, immunohistochemistry) PMID:34893625; 1 more
- Runx3: (TS23, RNA in situ) PMID:21267068
- Inhba: (TS25, RT-PCR) PMID:29174564
- Nrf1: (TS23, RNA in situ) PMID:21267068
- Plcd1: (TS23, RNA in situ) PMID:21267068
- Aspn: (TS23, RNA in situ) PMID:11152695
- Clec4n: (TS28, RT-PCR) PMID:31202927
- Ramp1: (TS23, RNA in situ) PMID:21267068
- Ak4: (TS28, RT-PCR) PMID:31202927
- Wwox: (TS27, immunohistochemistry) PMID:18487609; (TS28, RT-PCR) PMID:18487609
- Gck: (TS28, RT-PCR)
- Klk7 (kallikrein related-peptidase 7 (chymotryptic, stratum corneum)): (TS23, RNA in situ) PMID:21267068
- Gprin1: (TS23, RNA in situ) PMID:21267068
- Tnfrsf11b: (TS28, RT-PCR) PMID:20440000; (TS28, RT-PCR) PMID:27085457; 2 more
- Fam174b: (TS23, RNA in situ) PMID:21267068
- Stxbp6: (TS23, RNA in situ) PMID:21267068
- Adora2a: (TS28, RT-PCR)
- Prkacb: (TS28, RT-PCR)
- Gdf5 (growth differentiation factor 5): (TS23, RNA in situ) PMID:21267068
- Cybb: (TS28, RT-PCR); (TS28, RT-PCR) PMID:31202927
- Ndufb11b: (TS23, RNA in situ) PMID:21267068
- Kpna2: (TS28, RT-PCR)
- Lhx4: (TS23, RNA in situ) PMID:21267068
- Stat5b: (TS28, RT-PCR)
- Eif3i (eukaryotic translation initiation factor 3, subunit I): (TS28, immunohistochemistry) PMID:22260994; (TS27, immunohistochemistry) PMID:22260994
- Hspg2: (TS28, RT-PCR)
- Mdm2: (TS28, RT-PCR)
- Unc5a: (TS23, RNA in situ) PMID:21267068
- Camk2b: (TS28, RT-PCR)
- Esrra: (TS23, RNA in situ) PMID:9178750
- Itga2: (TS28, RT-PCR)
- Carmil1: (TS23, RNA in situ) PMID:21267068
- Dgcr2: (TS28, RT-PCR)
- Gpc1: (TS23, RNA in situ) PMID:21267068
- Plcg2: (TS23, RNA in situ) PMID:21267068
- Rora (RAR-related orphan receptor alpha): (TS28, RT-PCR)
- Tkt: (TS28, RT-PCR)
- Pkd1: (TS24, RNA in situ) PMID:11689485
- Anxa5: (TS28, RT-PCR)
- Htr2a: (TS28, RT-PCR)
- Sox4: (TS28, RT-PCR)
- Vps35: (TS28, RT-PCR)
- Noa1: (TS23, RNA in situ) PMID:21267068
- Csnk2a1: (TS28, RT-PCR)
- Pebp4: (TS23, RNA in situ) PMID:21267068
- Slc1a2: (TS28, RT-PCR)
- Rras: (TS28, RT-PCR)
- Ube2h: (TS28, RT-PCR)
- Notch3: (TS28, RT-PCR)
- Ptger3: (TS28, RT-PCR)
- Suz12: (TS23, RNA in situ) PMID:21267068
- Ccr4 (C-C motif chemokine receptor 4): (TS28, RT-PCR)
- Ssr1: (TS23, RNA in situ) PMID:21267068
- Trac: (TS28, RT-PCR)
- Lipc: (TS28, RT-PCR) PMID:31202927
- Mia: (TS23, RNA in situ) PMID:21267068
- Eef1a2 (eukaryotic translation elongation factor 1 alpha 2): (TS28, RT-PCR)
- Metrnl: (TS23, RNA in situ) PMID:21267068
- Mir326: (TS23, RNA in situ) PMID:21267068
- Arf4: (TS23, RNA in situ) PMID:21267068
- Ppox: (TS28, RT-PCR)
- Zfp553: (TS23, RNA in situ) PMID:21267068
- Irf9: (TS28, RT-PCR)
- Bmp2: (TS24, knock-in reporter) PMID:27802170
- Amy: (TS28, RT-PCR)
- Tac2: (TS28, RT-PCR)
- Mir470: (TS23, RNA in situ) PMID:21267068
- Ntan1: (TS28, RT-PCR)
- Cul7: (TS23, RNA in situ) PMID:21267068
- Bacc1: (TS23, RNA in situ) PMID:21267068
- Trmt10a: (TS23, RNA in situ) PMID:21267068
- Krt27: (TS23, RNA in situ) PMID:21267068
- Drd4: (TS28, RT-PCR)
- Tsg101: (TS28, RT-PCR)
- Fat3: (TS23, RNA in situ) PMID:21267068; (TS28, RT-PCR) PMID:31202927
- Prlr: (TS28, RT-PCR)
- Man1a: (TS23, RNA in situ) PMID:21267068
- Bnip3: (TS28, RT-PCR) PMID:31202927
- Wnt5a: (TS28, RT-PCR)
- Plagl1: (TS27, RNA in situ) PMID:14745959
- mt-Nd3: (TS28, RT-PCR)
- Grb2: (TS28, RT-PCR)
- Col6a6: (TS27, RT-PCR) PMID:18276594
- Brpf3: (TS23, RNA in situ) PMID:21267068
- Retnlg (resistin like gamma): (TS25, RT-PCR) PMID:29174564
- Mmp8: (TS25, RT-PCR) PMID:29174564; (TS23, RNA in situ) PMID:21267068
- Jak2: (TS28, RT-PCR); (TS23, RNA in situ) PMID:21267068
- Cyfip2: (TS23, RNA in situ) PMID:21267068
- Fgfr2: (TS28, RNA in situ) PMID:12756187; (TS24, RNA in situ) PMID:12756187
- Mir763: (TS23, RNA in situ) PMID:21267068
- Kpna1: (TS28, RT-PCR)
- P2ry1: (TS28, RT-PCR)
- Fcgr2b: (TS28, RT-PCR) PMID:31202927
- Rhpn2: (TS28, RT-PCR) PMID:31202927
- Panx3: (TS28, RT-PCR) PMID:31202927; (TS23, RNA in situ) PMID:21267068
- Mir320: (TS23, RNA in situ) PMID:21267068
- Ets2 (Ets proto-oncogene 2, transcription factor): (TS23, RNA in situ) PMID:21267068
- Ift140: (TS28, RT-PCR) PMID:31238004
- Satb2: (TS23, RNA in situ) PMID:21267068
- Lif: (TS28, RNase protection) PMID:7689430
- Cdk5: (TS28, RT-PCR)
- Ca3: (TS28, RT-PCR) PMID:31202927
- Ccr2: (TS28, RT-PCR)
- Hccs: (TS28, RT-PCR)
- Apc2: (TS23, RNA in situ) PMID:21267068
- Lsm11: (TS23, RNA in situ) PMID:21267068
- Unc5c: (TS23, RNA in situ) PMID:21267068
- Col4a6: (TS23, RNA in situ) PMID:21267068
- Itga7: (TS28, RT-PCR)
- Laptm4a: (TS28, RT-PCR)
- Emcn: (TS24, immunohistochemistry) PMID:36000457; (TS23, immunohistochemistry) PMID:36000457
- Cd59a: (TS23, RNA in situ) PMID:21267068
- Nid1: (TS28, RT-PCR)
- Tgfa: (TS28, RT-PCR)
- Prkch: (TS28, RT-PCR)
- Idh2: (TS28, RT-PCR)
- Vldlr: (TS28, RT-PCR) PMID:31202927
- Hck: (TS23, RNA in situ) PMID:21267068
- Fzd9: (TS23, RNA in situ) PMID:21267068
- Ccl9: (TS28, RT-PCR)
- Mir503: (TS23, RNA in situ) PMID:21267068
- Bglap3: (TS28, RT-PCR) PMID:31202927
- Prr15: (TS28, RT-PCR) PMID:31202927
- Pde1c: (TS28, RT-PCR)
- Hoxc9: (TS28, RT-PCR)
- Lox: (TS24, RT-PCR) PMID:24108661
- Ehd4: (TS23, RNA in situ) PMID:21267068
- Fgf18: (TS24, RNA in situ) PMID:18832069
- Cd24a: (TS23, immunohistochemistry) PMID:20200945; (TS28, immunohistochemistry) PMID:20200945
- Ezr: (TS28, RT-PCR)
- Gprc6a: (TS28, RT-PCR) PMID:19103720
- Mir721: (TS23, RNA in situ) PMID:21267068
- Lyz3 (lysozyme 3): (TS23, RNA in situ) PMID:21267068
- Actrt2: (TS23, RNA in situ) PMID:21267068
- Cdh12 (cadherin 12): (TS23, RNA in situ) PMID:21267068
- Ctnnb1: (TS28, RT-PCR); (TS26, western) PMID:27012200
- Epyc: (TS23, RNA in situ) PMID:21267068
- Col22a1: (TS28, RT-PCR) PMID:31202927
- Pdia3: (TS28, RT-PCR)
- Dsc2: (TS28, RT-PCR)
- Vill: (TS23, RNA in situ) PMID:21267068
- Edn1: (TS28, RT-PCR)
- Nt5e: (TS28, RT-PCR)
- Ror2: (TS27, knock-in reporter) PMID:10700181; (TS28, knock-in reporter) PMID:10700181
- Crispld1: (TS23, RNA in situ) PMID:21267068
- Jak3: (TS28, RT-PCR)
- Pappa: (TS27, RT-PCR) PMID:14973274
- Fbln7: (TS23, RNA in situ) PMID:21267068
- Erbb2: (TS28, RT-PCR)
- Dusp1: (TS23, RNA in situ) PMID:21267068
- Pdk1: (TS28, RT-PCR) PMID:31202927
- Upk2: (TS23, RNA in situ) PMID:21267068
- Zfp932: (TS23, RNA in situ) PMID:21267068
- Zfp422: (TS25, northern) PMID:12952191; (TS23, northern) PMID:12952191; 2 more
- Synpo: (TS23, RNA in situ) PMID:21267068
- Grhl3: (TS24, RNA in situ) PMID:27802170
- Lgals3bp: (TS28, RT-PCR)
- Dvl2: (TS28, RT-PCR)
- Dnajc18: (TS23, RNA in situ) PMID:21267068
- Cd27: (TS28, RT-PCR)
- Pepd: (TS28, RT-PCR)
- Mir292: (TS23, RNA in situ) PMID:21267068
- Irgm1: (TS28, RT-PCR)
- Rcor2: (TS28, RT-PCR) PMID:31202927
- Mir511: (TS23, RNA in situ) PMID:21267068
- Htr2b: (TS28, RT-PCR)
- Prkaca: (TS28, RT-PCR)
- Mpp1 (membrane protein, palmitoylated): (TS24, RNA in situ) PMID:17584769
- Rab11fip4: (TS23, RNA in situ) PMID:21267068
- Runx1: (TS23, RNA in situ) PMID:21267068
- Fabp6: (TS28, RT-PCR)
- Fam20c: (TS27, RNA in situ) PMID:20644212; (TS27, immunohistochemistry) PMID:20644212; 6 more
- Itga10: (TS23, RNA in situ) PMID:21267068
- H2-Ab1: (TS28, RT-PCR) PMID:31202927
- Tnfrsf11a: (TS28, RT-PCR) PMID:31360740
- Slc13a1: (TS28, RT-PCR) PMID:31202927
- Gxylt2: (TS23, RNA in situ) PMID:21267068
- Adk: (TS28, RT-PCR)
- Gsdme (gasdermin E): (TS28, RT-PCR)
- Hsph1: (TS28, RT-PCR)
- Alox5 (arachidonate 5-lipoxygenase): (TS25, RT-PCR) PMID:29174564
- Foxp1: (TS23, RNA in situ) PMID:21267068
- Chuk: (TS28, RT-PCR)
- Mras: (TS28, western) PMID:19800879
- Lypd10: (TS23, RNA in situ) PMID:21267068
- Atp6v0d2: (TS28, RT-PCR) PMID:27085457
- Scg3: (TS28, RT-PCR)
- Ifi205: (TS23, RNA in situ) PMID:21267068
- Bid: (TS28, RT-PCR)
- Lmnb1: (TS28, RT-PCR)
- Dct: (TS23, RNA in situ) PMID:21267068
- Dkk3: (TS23, RNA in situ) PMID:21267068
- Igfbp7 (insulin-like growth factor binding protein 7): (TS28, RT-PCR)
- Ces1g: (TS23, RNA in situ) PMID:21267068
- Brca1: (TS28, RT-PCR)
- Fasl: (TS28, RT-PCR)
- Stat5a: (TS28, RT-PCR)
- Fgfr1: (TS27, RT-PCR) PMID:28794403; (TS28, RT-PCR); 3 more
- Sp7: (TS25, RT-PCR) PMID:29174564; (TS28, RT-PCR) PMID:20440000
- Prob1: (TS23, RNA in situ) PMID:21267068
- Jun: (TS28, RT-PCR)
- Ctsk: (TS24, RNA in situ) PMID:8814310; (TS28, RT-PCR) PMID:27085457; 4 more
- Hadh: (TS28, RT-PCR)
- E330013P04Rik (RIKEN cDNA E330013P04 gene): (TS23, RNA in situ) PMID:21267068
- Copb1: (TS23, RNA in situ) PMID:21267068
- Caly (calcyon neuron-specific vesicular protein): (TS23, RNA in situ) PMID:21267068
- Slc2a3: (TS28, RT-PCR) PMID:31202927; (TS28, RT-PCR)
- Xbp1: (TS26, RNA in situ) PMID:7693055; (TS24, RNA in situ) PMID:7693055
- Ppp1r3g (protein phosphatase 1, regulatory subunit 3G): (TS28, RT-PCR) PMID:31202927
- Dap: (TS23, RNA in situ) PMID:21267068
- Vegfc: (TS24, RT-PCR) PMID:11804779

Further genes annotated to more specific terms (7):
Cilp2 F13a1 Tgfb1 Atf5 Ucma Reck Timp2
